Gene set: SMC2
Species: Homo sapiens
Database: Enrichr library BioPlex 2017
Set type: proteins that physically interact with the named protein or belong to its complex
Resource: http://bioplex.hms.harvard.edu/

Genes (11):
DPEP1 EPHA1 PSMC4 LZTS2 NCAPH2 BMP1 FZD10 C1QL4 SDC2 SYNE4 GPR137B
